Osteitis Fibrosa Disseminata
Homo sapiens, Enrichr library DisGeNET

Set type: genes associated with a disease
Resource: https://www.disgenet.org

Genes (12):
- APRT (adenine phosphoribosyltransferase)
- COASY (Coenzyme A synthase)
- CREB1 (cAMP responsive element binding protein 1)
- FGF23 (fibroblast growth factor 23)
- FOS (Fos proto-oncogene, AP-1 transcription factor subunit)
- GHR (growth hormone receptor)
- GNAS (GNAS complex locus)
- IL6 (interleukin 6)
- PTH (parathyroid hormone)
- RUNX2 (RUNX family transcription factor 2)
- SMAD6 (SMAD family member 6)
- TRIM37 (tripartite motif containing 37)
